CDP-diacylglycerol-inositol 3-phosphatidyltransferase activity
Macaca mulatta, Gene Ontology annotations

Catalysis of the reaction: myo-inositol + CDP-diacylglycerol = 1-phosphatidyl-1D-myo-inositol + CMP + H+.

Identifier: GO:0003881
Synonyms: phosphatidylinositol synthase activity
Parent terms: is a CDP-alcohol phosphatidyltransferase activity
Aspect: molecular function
Evidence codes: IBA biological aspect of ancestor; IEA electronic annotation

Genes annotated directly (1):
- CDIPT (CDP-diacylglycerol--inositol 3-phosphatidyltransferase): enables, IBA; IEA
